Organism: Homo sapiens
Source: miEAA, GO Annotations indirect mature

microRNAs (69):
hsa-let-7a-5p hsa-let-7b-5p hsa-miR-1-3p hsa-miR-106a-5p hsa-miR-106b-5p hsa-miR-1226-3p hsa-miR-124-3p hsa-miR-125b-5p hsa-miR-129-5p hsa-miR-1293 hsa-miR-135a-5p hsa-miR-135b-5p hsa-miR-142-3p hsa-miR-145-3p hsa-miR-146a-5p hsa-miR-148a-3p hsa-miR-149-5p hsa-miR-155-5p hsa-miR-16-5p hsa-miR-185-5p hsa-miR-186-3p hsa-miR-186-5p hsa-miR-18a-3p hsa-miR-192-5p hsa-miR-193b-3p
hsa-miR-21-5p hsa-miR-210-3p hsa-miR-215-3p hsa-miR-215-5p hsa-miR-218-5p hsa-miR-221-3p hsa-miR-222-3p hsa-miR-24-3p hsa-miR-26b-5p hsa-miR-27a-3p hsa-miR-3064-3p hsa-miR-30a-5p hsa-miR-328-3p hsa-miR-376a-5p hsa-miR-3914 hsa-miR-423-3p hsa-miR-425-3p hsa-miR-4286 hsa-miR-4421 hsa-miR-4638-5p hsa-miR-4667-3p hsa-miR-4709-3p hsa-miR-4715-3p hsa-miR-4729 hsa-miR-4749-3p
hsa-miR-4760-5p hsa-miR-4776-3p hsa-miR-484 hsa-miR-5193 hsa-miR-5696 hsa-miR-5699-3p hsa-miR-590-3p hsa-miR-616-3p hsa-miR-663a hsa-miR-6748-3p hsa-miR-6749-3p hsa-miR-6768-5p hsa-miR-6769a-3p hsa-miR-6887-3p hsa-miR-7152-5p hsa-miR-8061 hsa-miR-873-5p hsa-miR-877-3p hsa-miR-92a-3p

microRNA set: protein kinase regulator activity (GO:0019887)
